Organism: Mus musculus
Source: miEAA, GO Annotations indirect mature

microRNAs (5):
- mmu-miR-34b-5p
- mmu-miR-362-5p
- mmu-miR-5101
- mmu-miR-669b-5p
- mmu-miR-758-3p

microRNA set: positive regulation of cell projection organization (GO:0031346)
